Organism: Mus musculus (genes given as human orthologs)
Source: Harmonizome dataset MPO Gene-Phenotype Associations
Set type: phenotype
Association: gene-phenotype associations from phenotyping studies of knockout mice
Measurement: association by various assays depending on phenotype

Genes (37):
ARNT, LHX2, HSPA5, STEEP1, OTX2, CYCS, PIGN, TMEM67, HHEX, FOXG1, PHGDH, TCF7L1, HSD17B7, CNBP, CRIPTO, SIX3, ARID1A, DYNC2LI1, LIAS, AKAP13, MBOAT7, CCNF, CSNK2A1, AXIN1, PDPK1,
KIF20B, HESX1, ERF, MTOR, TULP3, NR2E1, PAK1IP1, LRP6, CTNNB1, SETD2, XPNPEP1, DKK1

Gene set: abnormal forebrain size
deviation from the average range of forebrain size compared to normal (Mammalian Phenotype Ontology, MP_0012137)
Link: http://www.informatics.jax.org/searches/Phat.cgi?id=MP:0012137
